Set: antifungal peptide production (GO:0002781)
Species: Drosophila melanogaster
Database: FlyEnrichr library GO Biological Process GeneRIF Predicted zscore
Set type: genes predicted for the term from their co-expression with genes already linked to it

Genes (89):
Acsl, ALiX, anchor, Apoltp, Atg1, AttA, bun, cbt, CecA1, CecB, CenG1A, CG3632, chico, Cip4, cnc, daw, dia, Dif, Dro, drpr, dsb, Dys, eas, egh, Esyt2,
fbl, Fmo-2, Gadd45, Gba1b, Gk1, GlcT, gzl, Hnf4, Idgf1, Idgf2, Idgf6, Indy, IP3K2, Ire1, Irk1, Itpr, LamC, Lapsyn, Lip4, Lpin, Lsd-1, mbc, Mctp, mino, Mmp1,
modSP, Mondo, mthl10, Mtk, Myd88, mys, nec, Nha2, par-1, Pcf11, Pfas, PGRP-LA, PGRP-LB, PGRP-LC, PGRP-LF, PGRP-SD, puc, pug, pyr, Rac2, Rel, rhea, Rim2, Sap-r, scb,
Sesn, Socs36E, SPE, Spn42Da, Stat92E, stck, subdued, svp, Tep4, Thor, wdp, Wdr62, whd, wnd
